posttranscriptional gene silencing by RNA (GO:0035194)
Caenorhabditis elegans, WormEnrichr library GO Biological Process AutoRIF Predicted zscore

Set type: genes predicted for the term from their co-expression with genes already linked to it

Genes (200):
aex-3, afd-1, ama-1, apa-2, apc-17, attf-3, B0198.3, B0511.12, bltp-2, bug-1, C06B8.7, C24A8.6, C34F6.10, cam-1, camt-1, cbp-1, cdh-1, cdh-4, cfi-1, chd-3, chd-7, che-3, cls-3, cmtr-1, cnt-2,
coh-1, crb-1, cst-2, daf-2, daf-3, daf-4, daf-5, daf-8, ddr-2, dep-1, dgk-1, dgk-3, dgk-4, din-1, dip-2, dnbp-1, dpy-21, dyn-1, dys-1, egl-10, egl-19, egl-2, egl-8, epg-5, F09E5.10,
F25F8.1, F28C1.3, F32B5.7, F39C12.1, F46H5.4, F54B3.1, F54C8.6, fln-2, fmil-1, fnip-2, frl-1, gbb-1, gck-4, gei-8, gfrl-1, gogo-1, grk-2, hda-4, hecd-1, hgap-2, hpo-11, jac-1, jip-1, jnk-1, K09F5.6,
kpc-1, let-363, let-526, let-765, lin-13, lin-14, lin-17, lin-59, lpd-3, lrk-1, lrp-2, lst-6, M02E1.1, madd-2, magi-1, magu-1, max-1, mca-3, mig-38, mpz-1, mrck-1, myrf-2, nca-2, nhl-2, nhr-119,
nlr-1, nrx-1, nurf-1, olrn-1, osm-1, osm-3, pac-1, pad-1, par-1, pezo-1, phka-1, phkb-1, pis-1, plc-1, pld-1, plx-1, plx-2, pmr-1, pqn-41, pqn-87, prp-8, ptp-1, ptp-3, qui-1, R04E5.8,
rbc-1, rbc-2, rga-9, rig-1, rig-4, rpi-2, rpm-1, rpoa-1, sam-10, sax-7, sdc-3, sea-2, sel-2, set-16, shn-1, slo-1, sma-1, sma-9, smg-1, snrp-200, spc-1, ssl-1, sup-37, syd-1, syg-1,
T04C9.1, T24B8.7, tbc-11, ten-1, tftc-1, tln-1, toe-4, tol-1, tra-2, trpp-9, trr-1, tub-2, twk-2, ubr-4, unc-10, unc-103, unc-13, unc-16, unc-2, unc-26, unc-31, unc-33, unc-34, unc-40, unc-44,
unc-51, unc-53, unc-70, unc-73, unc-79, vab-1, vab-10, vps-11, vps-13D, vps-50, wdfy-3, Y39G10AR.11, Y43F8C.3, Y50D7A.8, Y54G2A.26, Y60A3A.11, Y64G10A.7, Y71H2B.8, Y75B8A.13, Y75B8A.19, Y75B8A.6, Y79H2A.3, zfh-2, zfp-1, zoo-1
